# hsa-miR-20b-5p (part 1 of 3)

Organism: Homo sapiens
Source: DIANA-TarBase v9

Targets supported by CLASH, HITS-CLIP, PAR-CLIP (1):
PSD3

Targets supported by CLASH, HITS-CLIP, RNA-Seq (1):
NFATC2IP

Targets supported by Chimeric fragments, HITS-CLIP, PAR-CLIP (5):
EGR1, HSP90B1, SMIM13, SUSD6, UBE3C

Targets supported by Chimeric fragments, HITS-CLIP, PAR-CLIP, RNA-Seq (1):
ZBTB18

Targets supported by Chimeric fragments, PAR-CLIP (2):
CENPQ UBXN2A

Targets supported by HITS-CLIP (2929):
MTM1, NMNAT2, WSB2, CHSY3, SMC3, GPR75, KLHL35, KDM3B, ABHD17B, MTUS1, RAB3B, DYM, CEP44, PCYOX1, HPCA, OLFML2B, QRSL1, DGKK, SERPINB9, SCP2, RAD17, EMC4, BRAP, TBPL1, SMCHD1,
ENSG00000287856, DOC2B, ZNF639, SIRPA, ORC4, GGA2, JPH4, MROH1, PLPPR1, MCF2, NT5E, SH3BP4, ITPR2, AP2A2, CAPS2, SOX5, ARHGEF17, PGAM4, B3GALT2, CCNY, IFI6, CENPF, ZNF10, TBC1D12, AP3D1,
MEF2A, PI4K2A, ATP1A2, WDR7, POFUT3, PCDH8, AADAT, ERV3-1, GNA11, PPP4R4, SOCS6, CEP78, SMAP1, CENPI, CYBB, MACO1, MAP2, MGAT4B, ATP6V1H, CSTF3, CPEB3, DMTF1, TAL1, FBXO25, GNAZ,
PRR11, ENSG00000267618, VPS53, KPNA5, ORMDL1, PDIA5, ZNF667, KRABD2, ARL14EP, DENND1A, YWHAB, GOT1, C11orf87, USP4, RAB3GAP2, CDKN2B, OSTF1, MYH10, SREK1, SEPTIN4, SUGT1, ASRGL1, BDP1, STX16-NPEPL1, RAP1B,
NOLC1, POGZ, UBLCP1, NYAP1, SCG3, PRELP, CLK1, ETV5, IREB2, SETDB2, MON2, AKAP13, SLU7, NEK6, ZNF655, GBP4, SERPINE2, CENPC, NUP214, HDLBP, PDE4C, SLC49A4, NXPH1, ACTR10, SIAE,
BRINP2, TADA2B, ZNF830, BORCS5, RMI1, TMEM265, PPP2R2B, CNTNAP5, ANAPC7, BAALC, PIGX, DMXL2, AKAP7, THSD7A, ZNF436, SNRNP27, SETD3, LMAN2L, MAGI1, SLC40A1, GFOD1, THYN1, DSTYK, DDO, SIK3,
TIMP3, ZNF385D, ASH2L, ACOX1, ZNF486, LGR5, EPM2A, SYN3, RHOB, TCEAL7, GALNT4, NRROS, ST18, HECTD3, CTPS2, GPR3, PRKCI, ENSG00000286268, ZNF34, TPT1, RIN2, CPNE3, RBM27, ENSG00000213204, MORN4,
ZNF669, MMADHC, PCBP1, NCAPD3, MRE11, KLHL4, AP5M1, WRAP73, ENSG00000272772, FKBP5, THAP1, SET, MEMO1, BHLHE40, GRM5, PLG, VSNL1, DDX24, NLRP1, SRSF11, UCHL5, LHX6, ANKS1A, ZCCHC7, PLIN3,
AP2A1, RAB11FIP4, KCNA3, SRXN1, SCIN, KIF13A, HYAL3, TRAF3IP2, RASGRP3, CACUL1, PLSCR3, BOK, CFAP69, RGS4, ATP13A4, GRM2, ZNF280D, TM4SF18, CAT, ELFN2, EXT2, TCAF1, CTNNAL1, MARCHF1, MATN2,
UPRT, VAV2, CAPN3, SENP1, SCAF4, ZBTB35, FANCM, LY6K, ESCO1, TM9SF4, CCP110, RAPGEF5, NFATC3, NBR1, TANK, AEBP1, ENSG00000288550, PLXDC1, ZNF792, AP1AR, TLL1, SIX4, PEDS1-UBE2V1, ATG13, ZNF708,
FABP7, KCNRG, FOXP1, TRIM63, FAM161B, SPATS2L, PARP4, SCN3A, RHOBTB1, PHYHIPL, DIS3L2, WRNIP1, MFHAS1, CMBL, MTMR10, NRXN1, NCKAP5, MADD, UBE2V2, RPS6KA1, LOC128031832, PSAP, MCU, KBTBD11-OT1, MLLT10,
GRIN2B, CD109, ZNF493, IDH2, LGMN, COPG2, PAQR8, CHGB, ENSG00000288000, TLN2, GABRB1, TCP11L1, P2RX5-TAX1BP3, PCDHGB7, ENSG00000284461, EIF3M, ANKRD27, CPA2, CISD1, GLG1, POU6F2, C3, ENSG00000285238, ACTL6B, CDC42BPA,
DCN, VAMP1, TIMP2, USP14, SV2B, INSIG2, LYSMD1, BMS1, FZD4, SNX33, SCAI, EI24, POMK, SMPD1, MTMR6, MYO1D, ANXA1, PRXL2A, NLK, KALRN, APOC4-APOC2, FBXO48, SORCS3, SLC10A7, HINT3,
PCDHB10, CTDSPL, LARP1, DHX9, NUP43, FBXL16, STAB1, TCAIM, DOCK5, TBCCD1, TNPO2, DGKB, CD68, SORD, ECI2, PTCD2, CUL3, PLEKHA5, MAP4K4, HIBADH, VPS8, UBR2, ISY1-RAB43, CTC1, DCAF5,
ENSG00000281938, RAB5A, RSL1D1, RTP4, KAT6B, EEF1AKMT2, TCTN3, ENSG00000285953, LOC122539214, ZNF776, SLC25A16, C1GALT1C1, PRRC2C, REPS2, AKT1, PLA1A, SLFN5, TMEM107, SUPT7L, RIC3, SMARCA2, TPM4, A2M, ATP2B2, FRRS1L,
VWA5A, FOXN2, GLIS3, THY1, IGSF11, B4GALT4, KATNBL1, BBS2, PLLP, NYAP2, SUPT6H, SLC39A14, CFAP68, TUT7, MAOB, ARL8B, VPS13A, ZNF780B, SRRM4, ATP2B3, POFUT2, MRGBP, AP3B1, UBE4B, PPP4C,
FAM168A, GOPC, TMEM176A, DTNA, PPFIA2, CACNB2, POGLUT3, MYRIP, CRACD, PTGFR, MBIP, RAB29, SORBS1, SORCS2, GPATCH8, XPC, TTC3, METTL5, AASS, MOV10, TMEM135, LUZP1, GPBP1L1, ARSB, NALCN,
ARID1B, RANBP9, NUP155, FBXL15, HTR2A, INTS4, CABP7, UNC13C, GPR135, NKX2-2, MAMDC2, ST13, PPP1R9A, PRKACA, TBC1D23, SEZ6L, FSD1L, TMEM62, TSPYL5, C22orf39, NOC3L, CCNA1, TMEM268, SMAD1, RXRA,
CCDC92B, MYC, TRPC5, HNRNPCL2, JAKMIP2, ENSG00000258529, VPS37A, VAT1L, ZSWIM8, SLC30A9, PTGR2, ENO2, THRB, TM4SF4, RBM6, PSPC1, LGI1, GHITM, SRFBP1, OLFM3, WASL, GLUD1, ANKRD36, C4A, ESRRG,
MYO5B, CNR1, TMEM87B, ZNF438, TMEM178A, LHPP, CDS1, NLGN4X, RNF19B, ZC3H8, DAPK1, TFPI, SPRY2, EPB41L4A, QSOX2, PM20D2, CHD8, PABPC1L2B, PCDHB4, LETMD1, HMGN4, FOLH1, EXOSC3, GUF1, TOP2B,
SLK, LACC1, PCDHGC5, ALPK3, DTL, VPS50, ALB, MMD, DLC1, SEC14L1, POU5F2, MPC1, ARID4A, SVOP, EXOSC1, ENSG00000285791, NUDT4B, STX1B, COL11A1, ZNRF2, WNT7A, PRR15, ZNF594, PITPNC1, COPS8,
C3orf70, RIMS3, TPP1, CHP1, SORT1, TJP1, ATXN2L, ZXDB, SLC9A9, OGFOD1, KEAP1, TMEM263, PIP4K2B, CD200, CTNND2, ARFGEF3, PSMD2, SLC25A4, SLC7A11, RPS6KC1, BHMT2, SLC17A6, SHB, RINT1, SLC29A4,
MATCAP2, TRIM67, PCID2, SYT14, LRRC40, TRPC4AP, ZNF699, TARS1, CDK5RAP3, INO80B-WBP1, KCNMA1, PDE8B, FOXA1, MAST3, SPG21, ANKRD36C, ZNF441, ANAPC16, VMP1, DECR1, MATN3, IMMT, ENSG00000257921, GPHN, NUS1,
LRP4, ERMN, TM7SF2, KYAT1, SGIP1, MCF2L2, TRMT5, SENP7, MRPL44, UTP6, NUP160, PDLIM1, PIGBOS1, TXNDC15, TMEM35B, CHRM1, RCSD1, ENSG00000286001, EIF4E, BNIP3, ANKDD1A, INHBB, ENSG00000255330, ZNF853, CASTOR2,
LRRC32, TIMM23, PELI1, MYADM, CRELD1, ENSG00000272617, TALDO1, HNRNPUL2-BSCL2, ZNF765, PSMG1, TRIP11, LAP3, RSPO2, UBA6, KNDC1, SEZ6, KLF15, CYBA, SUCLG1, ITGB5, HR, LYN, HAGH, YIPF4, KDM4B,
TIGD3, MLXIPL, MOAP1, OIT3, PAQR3, CSMD2, BCAS1, KLHL1, GRM3, DRD1, ENSG00000256500, PLXNC1, EEPD1, ZHX3, ZNF562, ATL1, EXTL3, CES4A, DHRSX, VWA8, C4B, PPT1, TBC1D22B, PGM2, TMX1,
VSTM2A, ZNF254, TBR1, HDAC6, MRPL45, LRRC7, ITIH5, SP110, DTD1, EARS2, YEATS2, PREB, DDAH1, VDAC2, CSGALNACT1, PGR, HACD3, STMN2, ZNF740, TEAD1, GLUD2, MYEF2, DNAJA1, VWA2, EIF2S3B,
BCL2L1, ARPP21, HERC2, TRAPPC3, DNAJB11, PIK3R1, ZNF610, PHYHIP, IGF1, CDO1, HSPBAP1, TMT1A, DSG2, ENSG00000276087, ENSG00000285635, PCDHA8, MDN1, YES1, THADA, PLK2, COL1A2, FMO2, ACO1, ANKAR, OLA1,
CAMLG, DIRAS2, ARHGAP11A-SCG5, CALB2, MAGI3, ENSG00000124593, TTR, PARP9, UNC80, RASA1, MORC3, ITGB3, WDR89, AAGAB, ZMYND11, THAP2, MRPS27, ENSG00000264058, PTPRF, DHX33, DNER, CADPS2, FOXRED2, PEX5, UBALD2,
SMIM48, IFNGR1, LGALS1, GRIA2, GAS2L3, LNPK, CHMP3, ARMC1, TGFBR3, GIGYF2, UQCC1, PRDX1, EPC1, LYPLA1, PPP1R3E, TAF9B, HOMER1, MAPK14, ITM2B, ING1, TF, C2orf80, DOK4, PLPBP, EHD1,
MLC1, QPCTL, ST8SIA4, LY75-CD302, ZNF26, PNPT1, PDK1, SLC41A2, LEO1, ZKSCAN2, SP4, CCDC148, KCNJ5, ENSG00000258465, MFAP4, ECHDC1, SCRT1, AS3MT, SNX2, RIMS1, SYNJ1, NDFIP2, ARMCX3, PLCXD3, AHI1,
ZFP91-CNTF, IGFBP3, NCOA6, POGLUT1, GSKIP, LRIG1, UBR7, RUNDC1, TAP1, RCN2, SOCS1, SWAP70, TPBGL, FAM131A, MNT, CORO1C, HACD2, GRM7, NAA25, CYP7B1, PRRX1, SLC38A7, EIF3J, RNF20, DOLK,
ZBED11, ZNF804A, TULP3, SLC25A30, ENSG00000268790, ANKRD10, KRAS, MRPL13, TRAK1, RAVER2, COG6, CSF1R, NAV2, TAF8, ZC3H15, ATP2B4, MRGPRF, RHOU, NCAN, CD53, PCDHGB1, NF1, ERICH3, PACRGL, UAP1,
ZNF277, DHTKD1, SLBP, HS3ST1, IPPK, ZNF226, THAP9, PSMD5, KCNC2, PDGFA, AMER2, DNAAF9, TENT4A, PGAP2, TTC32, OTUD3, STK26, OPALIN, MAFF, SPCS2, BPHL, PRKCZ, UBE2T, DLGAP2, LINGO2,
PDS5A, HSPB3, ENSG00000256646, BLMH, KCNH7, BLZF1, KIDINS220, ADAM22, PPP2R5C, SHROOM2, RHOBTB3, SPATS2, DDX1, FLNB, NLRX1, PATJ, PAIP1, SPATA20, ABCD3, GLDN, PCYT1B, ATP6V1D, RFX3, C19orf12, HACL1,
PSMD12, RAB28, GPR85, FCHSD2, NRDC, COX20, CTXN3, EEA1, SERPINI1, SERPING1, BAIAP2, DAP3, ATF2, MINDY3, CDKL2, SNURF, SLITRK4, TEKT1, PTPRN2, DOCK4, MOB4, EHHADH, AGGF1, IPMK, PTPRU,
AIMP1, UGGT2, SHANK3, ZNF516, VSIG10L, ACKR3, UCKL1, ENSG00000111780, BAZ2B, MAP2K4, MTCH2, FAM204A, BCL9L, VPS41, ATRN, PTPRO, CAP2, PCDHA7, STX7, FAM110C, MPC2, NOS1AP, CFAP206, MPV17L, GREM2,
TMBIM4, EVI2B, SHISA9, CLCN3, UBE2H, SLC26A2, KIAA1671, GAD2, CSRP1, SEPTIN9, MAP4K3, AUH, FAM162A, KCNA6, HOOK1, WDR20, TADA1, TXNRD3, KDM3A, ME3, GOLGA3, FBN3, C7orf25, DCUN1D5, RHBDD1,
ASB13, TCP11L2, PHF19, NFYB, OLIG1, NOL8, ENSG00000289720, NSA2, LRRC8B, ZNF766, SSTR1, ENSG00000285589, DENND4B, H4C2, RRAGB, COG7, VXN, H2AC17, JPT2, HYDIN, SEPTIN7, CALN1, MBNL1, NPHP3-ACAD11, ZNF506,
SMC2, ATP8A2, SLC7A2, PACSIN2, HDAC4, MAGI2, ITFG1, C16orf89, PIK3R4, CWF19L2, AP1M1, TMEM63B, MAGOH, MYO16, GDAP1L1, HBEGF, MSH2, OLFM1, IGFBP4, PIK3C3, FAXDC2, ZSWIM3, ADCY2, TAT, ENSG00000285839,
H2BC3, PACS1, APOLD1, MIER1, AVPR1A, CLCN5, NLGN4Y, STX2, OLFML2A, NONO, GREM1, MAP3K7CL, RTP5, PDS5B, HID1, FARP2, FRMD3, DMAC2L, C9orf72, TNR, PCED1A, KBTBD3, MTHFD1, TFB1M, ESD,
PDE7A, DOP1A, RASGRF1, NECTIN2, DNAJC21, GFAP, DOCK2, KIF13B, MAL, POLR3E, ADGRG1, VWF, CNKSR1, ACAP2, ALDOC, EDN1, STON2, CELA3A, TECPR2, DIP2A, MOCOS, TSTD2, ABCC9, TTC21B, PRTN3,
MRAS, EPS8, SLC16A1, SOX12, P3R3URF-PIK3R3, UNC50, BRD7, CRP, CD44, SEC63, CHMP1B, PDLIM5, RBFOX1, SLC30A6, ARHGEF25, SPTLC1, FLCN, PDZD8, DDX46, SPAST, SCN1A, GPR83, GABARAPL2, GPN3, ADAMTSL1,
APOOL, LIMS1, RNF208, ARPC4-TTLL3, MCPH1, UBP1, JUNB, SYT13, COASY, PRKCD, TMEM278, TMEFF1, DDX3Y, FBXO9, SLC6A13, ELOVL7, TXNRD1, EVA1C, RALGAPB, CFLAR, PECR, SCG5, PROS1, RAB6D, DCAF16,
FGF14, POC5, NUDC, RGPD6, CD93, NCAPH, GPT2, SEPTIN10, SCN3B, NUCB1, ENSG00000258864, FAM177A1, CYP4X1, KLHL18, TP53BP2, MEST, ENSG00000285897, NXN, TRIL, CDH1, NSUN2, TBCK, SRGAP1, P2RX4, HEATR6,
ANGEL1, PCDHA5, SCN9A, IGDCC3, ABCC10, LRRC20, GPR139, CCT5, PPM1L, ARL6IP5, PCDHB12, HNRNPH3, SOD2, DSTN, FHIP1A, TBC1D2, ENSG00000285505, MAN1A1, YTHDC2, PLRG1, TMEM248, GPR146, BRD10, CFAP46, ARSK,
ENSG00000287725, ARB2A, KDM4A, GLMP, TOB2, MICU1, HMCN1, PTGER3, STT3B, SLC30A5, VIRMA, ZNF512, CEP128, PSMD7, ACP3, AHCYL1, MAST1, SLC35E1, MAP2K3, ZNF304, MLH3, SLC22A15, GP2, CYP1A1, STOM,
LCA5, TCF7L2, WDR59, TMEM44, ZNF626, PANK1, NTSR2, PNLIPRP2, PLXNA2, ENSG00000266302, ARHGAP29, NID1, XPR1, RAB6C, RGS2, HADHB, HIVEP2, KCNJ9, OCIAD1, ATP2C1, MAML2, KLHL3, KLHL5, USP53, HCN3,
ELAPOR1, SLC41A3, RNF11, SBDS, HELQ, ARPC5, RAB5C, PLXDC2, DECR2, CSPP1, HNRNPF, MRPS17, FAM47E-STBD1, ZNF587, SLC38A9, GNG3, EHBP1, ELFN1, HMGCLL1, ENSG00000285779, N4BP2, UHRF2, CHST15, TMEM39A, NPAS3,
MS4A7, ENSG00000249319, DORIP1, ZFY, SFI1, NADSYN1, SCGN, DOCK7, GFPT1, S100PBP, TNRC18, RAP2A, ENSG00000173366, SDCCAG8, TTYH1, RASAL2, ZNF141, GJA4, SLC4A10, VCPIP1, SPAG5, EPS15, CD55, CITED4, RIOK1,
ZBTB2, ST3GAL2, FIG4, PTGER4, HSF2, PC, PTPN21, PLCL1, IL6R, ADAM17, ENSG00000250644, ENG, NAMPT, NKAIN2, SUMO1, HEATR5A, CCDC85A, BLTP3B, VMAC, FGFR3, ZNRF3, YIPF6, PLEKHF2, TIE1, NIPA2,
IQSEC1, NDRG3, ENSG00000285708, MYH11, RPL10A, PLCB1, FDFT1, TTLL5, ADAT1, SYT11, XPOT, ZBTB49, ICE1, HECW1, LILRB5, ASL, TLCD5, TRIM38, FNDC3A, SPECC1L-ADORA2A, PEX3, RIOK3, PHF3, TCN2, ENSG00000287694,
FOXRED1, NAA35, INTS10, CEP55, ADARB2, SUPT4H1, DLG2, GNAS, THOC2, CELF5, BBIP1, PREP, ZFR, COL20A1, SACM1L, NEUROD6, ENSG00000271741, RFK, WFS1, NOP56, DGKD, TUBE1, HMGN3, GNA14, PNRC1,
RAB7A, GFM2, RAB8A, SEPTIN11, TRIM59-IFT80, NDRG2, ZC3H11A, DENND2B, XPO5, FKBP3, IL2RB, ZNF326, CGNL1, ACTB, PPP3CB, SEMA4C, TSNAX, GORASP2, ALG10B, PRDM10, PCMT1, EIF3A, PTHLH, ZNF706, ENSG00000269590,
SNTG1, PHF20, APOL2, TP53INP2, TAFA2, POLR2C, ZNF652, SLITRK2, BZW2, PRDM8, ZCRB1, ZFP1, UNC5D, MED4, AIF1L, HHAT, E2F6, ZNF710, ALPK1, DLG3, PLXNA4, ICE2, PDE4B, ENSG00000285253, KIAA0319,
TRIP12, AGAP5, WIPI2, ADM, SAMHD1, CNKSR2, ZC3H6, ARHGAP11A, MPDZ, GALNT2, HAMP, TNS2, NR4A3, CREG1, PSMF1, USP25, SNX21, RELN, P2RY13, KCNA1, ENSG00000288591, TMEM273, TAF3, SLC45A1, CNTN2,
SIPA1L3, KLHDC1, OSBPL2, CNTN4, LYSMD3, ALMS1, LIN54, C4BPA, PPP6R1, SOX1, ST6GALNAC4, GSTM3, ARSD, GDAP1, TMEM50A, TMEM271, JOSD1, MSH3, C6orf132, SYNJ2, C1QL2, AMOTL2, IFI30, PHF24, HAUS6,
B3GAT1, YPEL5, MPV17, CSMD1, GJD4, MBNL2, ATAD2B, CHRNA2, EMC1, SH3BGRL2, NCBP2, TNFRSF10D, GSTCD, AP4E1, MAVS, CDH6, UBTD2, PTPRB, SLC16A12, EIF4E2, ABHD3, ENSG00000288725, PTGES3L-AARSD1, IGLON5, ZNF251,
MINDY2, JAK2, LIX1L, KLHL24, ABCC2, ZNF468, SCOC, SELENOP, ARPC2, LSR, ADAM12, KCND3, NOL11, PCDH11X, DZIP1, SORCS1, AIFM1, RGPD3, RNF2, MTOR, IDI1, ZYG11B, TLCD4, SS18L1, TRNT1,
ZSCAN26, SLC35A5, PRIM1, TXNDC12, ZNF716, PALS2, HS3ST2, KIAA2013, NR2E1, NAB1, SAXO6, TAX1BP3, CMAS, CDH19, EIF2AK4, ATP8A1, TMEM245, ARPC5L, LRFN5, BCLAF1, CHST14, CDH13, ZNF431, TMEM256-PLSCR3, MTURN,
USH2A, CD59, RAB3IP, ABCB1, ETFA, GABRA1, CLTCL1, NEURL1B, PPIL1, ENSG00000283189, GLT1D1, NAP1L5, TENM2, CBLN2, ANKZF1, MRPL42, CXADR, PMP2, EML6, RSPO3, PPM1H, FAM91A1, RCC2, FOXN3, POLR1G,
GABRG2, CSGALNACT2, ARVCF, SKA2, GGCX, ST8SIA3, THRAP3, PTP4A2, TTC28, ZNF24, SOBP, STBD1, SGCZ, VIP, SUSD1, ENSG00000285932, MTA3, TRIO, FLI1, SCN4B, FER, CARNS1, PRR3, FBXL20, FRA10AC1,
ENSG00000281883, NR4A1, SNX13, CABYR, UGP2, ANK2, USP35, CCNJ, SPOCK2, UBA3, SMARCD2, CEP57L1, GRK5, C6orf89, TGFB3, KIAA0753, PEAK1, ISCU, PIR, IFNAR1, FTO, DLG5, FILIP1, ENSG00000259522, ZDHHC14,
PKP2, WIF1, TBC1D4, KLHL6, ASXL1, TLNRD1, KIF1B, ENSG00000290315, SYNPR, ABLIM1, NME9, CAVIN1, PPP4R3A, UTY, SCRT2, CAMK2N1, ALKBH5, IRGQ, PANK4, UNC79, TMEM117, CWC25, PTPRR, KLHL27, SCHIP1,
SMIM15, MAP3K11, POLR3B, GRIA4, FOXQ1, RALYL, KIN, SLC38A11, DNAJC1, GGT1, CAB39L, KCNV1, RNASET2, EPAS1, CIRBP, ENSG00000284057, SNX24, THRA, AGRN, MSANTD3-TMEFF1, FAM76B, PLTP, UBE2V1, CEL, TTC8,
OXSR1, GPR65, KDM1A, MBTD1, NDUFAF5, TENT5D, LSM5, DCUN1D1, TMEM181, SHPRH, NTRK3, TCEA1, WRN, OSM, GBA2, PRDM2, ANKRA2, GABRB2, BMI1, BLVRB, C2CD4A, SLC43A2, HACE1, SEPHS1, ENSG00000284292,
HADHA, ADRB1, PEX12, ZNF570, TMEM236, DKK1, ROGDI, SRSF6, DYNC1I2, MYL12B, HLF, NCR3LG1, NFX1, SRD5A1, ENTPD7, KCNS2, IMPG2, ELAVL3, NRBP2, ACAN, PPP1R11, DIS3L, KAT7, FAM107B, GABRG1,
ENSG00000272410, EXOC4, BTK, LRRTM3, LY75, NTN4, MAN2A1, DLGAP1, ERCC3, PLCG1, TARDBP, AJAP1, ZNF106, RNF144A, SLC9A1, BTRC, KLF6, KLF7, GDF10, GIMAP4, GPRC5C, DDHD1, KCND2, LRRC42, HS3ST4,
ANO3, RRAGA, EPC2, ENSG00000268173, RBPMS, UBE2F-SCLY, APOE, CCDC186, AKAP12, UBXN4, RASSF7, ZDHHC23, CCDC134, MLH1, PNLIPRP1, TACC2, TIA1, SEC24B, FOLR1, COLGALT2, SIDT1, NINJ2, PNMA8C, SSB, NDUFA10,
DAAM1, AKR1C4, EEF1A1, MEGF10, OPCML, PPFIBP1, STRBP, LRIG2, TRIM54, PSMD1, SKIDA1, HEBP1, SH3BP1, RGS5, GABARAP, ACVR1, ADGRD1, SUV39H2, PAPSS1, CPB1, KCTD3, TMEM130, DOP1B, SORL1, C2CD5,
MRPL30, FAM135B, CSMD3, CAPN7, ENSG00000259171, ENSG00000258677, NIM1K, SRPRB, PCDHA10, VRK1, TESPA1, HDAC5, FH, PCSK9, GALNT9, RBBP4, ACVR1B, IFFO2, ROBO4, PPFIBP2, ENSG00000260272, CCDC174, C5orf34, KBTBD7, ECE2,
BLOC1S5, CHRM3, LY6H, COL24A1, ALG9, SLC12A4, PPWD1, PMP22, FBXO34, SLC44A1, MEX3A, NPTN, MAPRE2, KIAA1549, SLC25A13, RAB6A, ANXA11, ATCAY, QTMAN, GK, MMUT, WWP1, ENSG00000264813, PRC1, SEMA5A,
FASTKD1, SMC6, PTPRT, HEATR1, PLOD2, HP, GIMAP7, HCN4, SH3BP2, SOX11, TM6SF1, MYRF, MAP1B, SKIC2, GAPDH, ATG12, EXOC6, H2AC16, PDE7B, BORCS7-ASMT, AFDN, LOC128092252, THSD8, ATP6V1C1, NEMF,
MYBL1, RCAN3, REG3A, PROX1, KCNN2, SRP14, CACNB4, PTPN9, LRRC1, DOK6, ACAT2, RALGAPA1, GRAMD2B, WASHC2A, PCDHAC2, FOSL2, ATP11C, RBM24, CDH8, FGR, SLC39A9, USP42, UTP14C, TMEM196, MAP2K1,
GTF2A2, SLC2A4, ZNF268, ZC2HC1A, FKBP1B, TRANK1, TSLIG3B, ENSG00000268643, PCGF3, MFSD1, BCAN, IMPA1, PTPN11, RBAK, GART, SNF8, SNAPC3, MOBP, ARHGAP21, TMEM128, BRAF, DNAJC10, NGLY1, TMEFF2, HYOU1,
PMS1, HSP90AA1, NOS1, ZNF430, SLC6A7, BCL6, KAT14, SLC35A3, SLC7A7, KLHL14, MAP4K2, TAF2, UTRN, WDPCP, PEPD, PACS2, ENDOD1, CEP126, PKP4, EFHD2, PREPL, COBLL1, ZBED1, HPCAL1, HERPUD2,
GTF2IRD1, PJA2, GPAT4, SPN, NRG3, PCDH11Y, KCNJ2, NSUN4, EPHX2, QNG1, CISD3, GFM1, SLITRK1, ARF4, TMEM192, BEX5, CENPK, CAPRIN1, DMD, TRIM2, TMEM170B, BAZ2A, CIAO1, MAG, LRRC55,
MYOF, TRIM8, RPL13A, ABCF1, AGTPBP1, MTREX, MED15, SRSF10, DGKG, NCOA2, NCAPG, TSPYL4, ENSG00000290318, LOC112694756, WDFY2, PCDHA2, CPLANE1, LGALS3BP, ARFGAP3, MMS19, CACNA1E, LPP, NAGPA, UFSP2, SHC1,
APAF1, YME1L1, SLC24A3, PCDHGA5, ZNRF1, PLP1, HEPH, SELENOT, GID8, SHROOM1, ARK2N, AGO3, KBTBD2, KCTD16, WDR48, ENSG00000283761, VAPA, SFXN3, YWHAQ, EXO5, DAD1, ABCD4, RDH14, BIVM-ERCC5, DGKI,
GON4L, GPR37L1, PHLPP1, AHCYL2, KCNJ3, PRRG3, ACADVL, NFKBIZ, KIF2A, TTBK2, NCEH1, PAQR9, NTM, DTX3L, TMX2-CTNND1, NDUFS1, FGD6, CARS1, ACTN4, BKGD, IL13RA1, LAMB1, PERP, EMP1, SLC23A2,
TIMM23B-AGAP6, IDE, ENSG00000273025, ZNF25, CKAP5, ARHGAP32, SCN2B, PCDHA1, UBXN2B, COL5A2, PALMD, ROMO1, IFT80, SLC6A6, SIRT3, MAN1A2, FUT8, ACSL3, FAM53B, B4GAT1, TPP2, CHEK2, GRIA3, P4HA1, SAMD10,
OSER1, PTGS2, GLRA3, SEPSECS, GSDME, NEB, HTT, PCDHGA4, TSC1, DNAJC24, TIFA, GLIPR1, MRPL35, XYLT1, CH25H, CNTNAP1, PTPRM, GPHRA, MAP3K13, R3HDM1, GABPA, GOLM2, NELFCD, DDX19B, CEP192,
OTULIN, DPP10, UBA2, DPP6, ELOVL2, GRM1, PSMC6, DCC, EVI2A, ADAMTS4, TCF20, OSTC, MATCAP1, NPTXR, NDUFAB1, RNFT1, ATXN7, NIPSNAP3B, APOC2, TLR9, CYSLTR1, PCSK1, P4HTM, KCNA4, PEX6,
ENSG00000267748, ITM2C, LAMB2, PRPF40A, VTI1A, ACADSB, CAMSAP1, TAFA1, FKBP15, ENSG00000267261, WDR19, CRYBG1, DRAM2, CNDP1, CDH26, ITCH, MGAT4C, SERPINE1, HSPG2, PPP2R2D, RABGAP1L, PBDC1, UHRF1, CEP76, ERBB2,
SLC2A1, RGPD1, MAN2A2, TRIB2, LIPA, DUSP10, SERTAD3, NAT16, ANKHD1, TMTC3, LSG1, CTR9, PLEKHH1, TRMT1L, DCX, ABAT, SLC46A1, OSBPL10, NARS2, ACTL6A, DBF4, FRY, ETS1, ELAVL4, ENSG00000282034,
GDA, LRRC8E, TOGARAM1, RNF152, RNF13, NT5DC1, PHC2, TGFBRAP1, NOB1, PLCXD1, ENSG00000286185, GSR, SRP68, VPS54, FNBP4, SLC20A1, SNX10, TDRD3, MAGT1, SHROOM4, GLUL, NDN, COL12A1, ENSG00000288637, TBL1X,
UBE2N, MRPS22, MAPT, ENSG00000173867, PLEKHA2, NUAK2, ALKBH1, NKX3-1, ENSG00000262526, KDM5D, ENSG00000255835, EIF5A2, MYLK2, TMC7, ACLY, CLASP1, ENSG00000286239, BRINP3, RARS1, DENND10, STXBP6, EXOC6B, RNASEH1, GPR158, SBNO1,
GABRA4, ZNF616, BLOC1S5-TXNDC5, FCGBP, DYRK4, NETO1, BCAT1, NFKB1, MAPK10, NCAM2, ATP9B, FRMPD1, CAPNS1, SMKR1, FERRY3, IGFBP7, CYRIB, PCSK2, RNF180, MARK2, DNAJB14, SPRING1, SLC26A11, GPN1, DCAF17,
SPRY1, KIF3C, ENSG00000284946, TNS1, CTTN, TNS3, PCDHA12, CHID1, ENSG00000228144, LNX1, CLCN4, TEF, GABRG3, LIMS2, LRRK2, PLPPR4, DEK, LPCAT1, MFSD6, SOS2, MATR3, KLHL12, AKAP1, GAMT, HTR1A,
STAT4, GALR1, CPNE6, TBP, CCDC91, TTC33, NSF, CLPX, IL1RAPL1, MAL2, MYO18B, OGDH, KCNK10, PHLDB1, TNRC6C, BAZ1B, CLSTN3, AJM1, RBP7, MEIS2, GRK3, PLAAT3, MICAL1, SNTB1, ALDH5A1,
OSGEPL1, CHL1, EFNA1, ST8SIA2, PDE6B, CCDC177, MAGEH1, CDIP1, PTGS1, CTSD, CEP68, CAP1, FAIM2, SLC2A13, ITSN1, CCS, ELL2, ALAD, ICA1L, ARHGEF11, ENSG00000284989, RPL37A, MASTL, AGO4, HNRNPK,
AQR, DNAJC14, GRIA1, ENSG00000285943, COMMD10, NAP1L2, C10orf95, POLR3GL, CWF19L1, ARHGAP26, CSNK1A1L, TRIM36, ALDH6A1, PDCD6IP, RAB11FIP2, TRHDE, RIMBP2, DGUOK, ADGRL4, ENSG00000285304, FLVCR1, NTAN1, ALDH1L2, ADGRF5, PCOLCE2,
TMEM87A, GPR22, NHEJ1, PPP3CC, UNC13A, SPOCK1, PTCHD1, NEGR1, MTR, CPNE2, INTS8, SLC15A2, FUT9, RPGRIP1L, SACK1B, OST4, AHDC1, NIBAN2, CDON, SLC35D2, RECQL, BLVRA, PRP4K, TMEM243, MTFR1L,
BBOX1, CD24, NIPA1, TMEM167B, SEC22A, DNAJC22, SMARCA1, USP47, PEAR1, ACAA2, PGM1, HERC3, C11orf68, ERCC6, WBP4, PRTG, PHKB, ENSG00000267561, CNNM2, DELE1, ANKMY2, IL27RA, DDX60, ADCYAP1, HEBP2,
MTIF2, ZDHHC21, SPOP, EXTL2, SSR3, WNT2B, CEP85, ARL13B, EEF1AKMT4-ECE2, MAFG, SDCBP, BEND6, RUNDC3B, ECHDC2, TBC1D1, HEXA, TTF1, ABCC5, PIK3CB, NKD1, PEG3, NOMO2, ABCA6, STAM, SLCO1A2,
ENSG00000289027, RNF181, RPRD1A, OPA1, TTC13, SLC35F5, FHL2, RALA, PTCHD4, CLMP, HNRNPUL2, LRPPRC, IFIT2, MXRA5, GPRASP1, PDGFRB, SEMA3G, FASTKD2, NUDCD2, CNEP1R1, ENSG00000258653, ARMCX1, BACE1, ETS2, COL8A1,
DIXDC1, FST, BCO2, DVL1, ZNF146, PCDHGA10, CADPS, MARVELD3, FBXL17, HCFC2, GOLIM4, KIAA1217, SPARC, LNX2, P2RY14, RRAS2, MAP3K8, PLEKHB1, SPAG16, CUL7, CDYL, FLRT2, ST6GAL2, TUG1, ENSG00000289653,
CPNE1, DHX57, IPCEF1, ZNF528, PPM1K, SPATA32, BLTP3A, TMEM132B, LRRTM4, SPAG7, GLYR1, STK35, PTP4A1, USP7, ZNF548, METTL18, XPO4, ARHGEF10L, CFAP418, ARFIP1, APOL1, TFCP2, ASTN2, FGF13, CDK2AP1,
ENOPH1, IKZF2, TRMT6, FRAS1, FREM3, PTCD3, IFT54, H4C9, SERPINB1, SAMD4A, RNASE4, KIF21A, ORC3, ENSG00000285542, C9orf78, GPATCH2L, ICAM5, RNF114, PAAF1, DTX4, LRRTM2, KIAA1755, PPAT, RPS20, DCAF13,
MIA3, CLSTN2, HSPA12A, LRP8, SERAC1, LURAP1L, FCRLB, MBLAC2, CFAP97, FPR1, ARPIN-AP3S2, ZNF407, PTPRK, EYA3, DGLUCY, DUSP9, PLBD2, PDCD4, H2AC8, EPB41L1, WDR91, LRRN3, PBLD, MFF, TYW1B,
ENSG00000289685, MTMR12, NNAT, GPC6, ERCC5, OPRM1, AGAP2, ZNF674, MT-CO1, H1-0, BCLAF3, STOX1, RAB4B-EGLN2, PPP2CB, CUL2, L1CAM, CYTH2, EML2, CYP2U1, REXO2, BIVM, L3MBTL4, EIF3C, FRRS1, EFCAB11,
PCDHA4, DTD2, GPR26, PSMA5, EPB41, NR3C1, ASTN1, PEX2, CNTNAP4, PCDHA3, ZC3H4, SPHKAP, ABTB1, BEND5, RNF169, RCOR3, TRIM71, KICS2, ENSG00000249773, NMT2, TUBGCP4, DDHD2, ARPC1A, MAP1LC3B, COMMD3-BMI1,
UNC13B, R3HDM4, PRKCE, SBF2, PTGES3, CELF4, GATB, USP9Y, DENND6B, PCGF5, SCAPER, CAB39, LPIN1, P2RX7, ENPP2, GZF1, PEDS1, NLRP3, CNP, ULK4, ATP6V1B2, JAG1, MAN2B2, LANCL1, CARF,
ANKRD28, ITGB2, BBS7, EXOC2, NGEF, ACOT2, ALDH7A1, SHE, NUDT6, XKR4, FBXO38, KCNQ3, ARL6IP6, SCG2, PPIG, CMIP, ALOX5AP, ENSG00000289503, AKTIP, SOX9, LRRC36, PCDHA6, EPHX3, ABCA10, PDE1A,
ALDH1B1, AMFR, CYP20A1, KLHL41, PCDHGB6, LDLRAD4, WARS1, VWA1, SKIC8, FRK, LAMP2, GABRA5, WDR35, GALK2, CREM, COQ7, MMP15, COX11, SUN1, TRMT11, GPC5, RFTN2, PIK3CA, GDAP2, HIVEP1,
ENSG00000259529, FAM3C, ZNF440, ZHX2, MTO1, ROBO1, CCNH, SEC24A, TNFRSF1B, PRKRA, SORBS2, FDX1, TIPE1, CA10, CPNE4, B4GALNT1, ARX, SLC19A2, SEC22B, LRRN1, LPCAT3, PARP14, ENSG00000288640, HCN1, ZNF609,
SPRYD7, NCOA1, BMF, DLAT, FHL5, BCKDHB, ARL2-SNX15, LAMTOR3, ELP2, CNN1, USP45, GRIN2A, SMURF2, ENSG00000289695, INSR, RETSAT, RAD21, PAK5, TAS2R13, MLLT3, ENSG00000285901, CD14, ANXA6, NIPAL2, CALU,
ZCCHC8, CMTM4, DAP, TEAD4, PCM1, CASP7, ENSG00000291314, MRO, PLXNB2, PIP5K1B, AP3M2, RALGAPA2, PRMT9, DDOST, TRIM25, ENSG00000125695, PCDHAC1, KRT8, LAMC2, TFDP2, RIOX1, HNRNPH2, PDE5A, TLR3, FAM107A,
ENSG00000256349, LHFPL3, BMERB1, APC, ZMYM4, MYO1F, ORC2, XPNPEP3, ECPAS, ZNF382, ENSG00000254536, UBL3, RAB33B, MAP3K1, SLC5A6, GPD1L, PMPCB, PLEKHM3, ARRB1, MTX2, TSPAN9, SLC1A4, ENSG00000262660, TLCD3A, RAB4A,
DDX42, ENSG00000285130, ENSG00000289697, PAOX, NEK9, UVSSA, STRN, MRPS23, THAP12, MEX3D, SENP2, TSPAN7, B4GALT1, IARS1, ARRDC3, CNNM1, ACER3, PRRT2, LARP4, CD83, LYRM1, NICN1, COPA, GSPT1, ASAH1,
FBLN7, EAF1, ETNK1, KANSL1L, INTS2, TTC14, TEK, PTPN5, ABHD10, PHF21A, ACTR6, MARCHF5, CPA1, KCNH5, RPTOR, PCDHA13, CYP51A1, LZTS2, NDUFB3, BAZ1A, SH3KBP1, HIP1, ENSG00000264187, NBEAL1, FBXO5,
ITGA1, KDM7A, KLHL32, CRNKL1, RPS10-NUDT3, MTPN, LUM, PARN, SDC2, SEC22C, CYP4V2, AVIL, MAST4, TENT2, SHC3, MAGEF1, PTPRG, RTF2, STRADA, SPG11, PDE2A, NSMF, OPRK1, KIF19, SEC23B,
ATP8B1, KLC4, LRRC14B, FAM13C, MYO7A, PIAS1, SNRPN, SYF2, SNN, MYLK, NEK10, RNF146, TMEM144, AGAP1, METRNL, WDR31, ARID3B, RPGR, MKKS, SGK1, PLEKHA7, GASK1B, RPL31, GPATCH11, C1S,
SPIRE1, TMEM106A, MPHOSPH9, KIF14, DZIP3, FGG, DCAF6, ITIH3, CABLES2, ANKS1B, ME2, ESYT2, INIP, ENSG00000265690, PRKCA, ENSG00000267699, GRB7, HEG1, AACS, NOL10, TVP23A, ENSG00000249967, SLC8A3, RBBP6, MTFMT,
ENSG00000255508, SYT5, TMEM41B, SLC7A6, ORAI2, ITPR1, UTS2B, LIN7A, PNRC2, KRT18, ZNF224, LSM8, ZNF573, DSP, GRB10, KAZN, CDH11, SLC7A14, SESTD1, FZD10, VPS13B, ENSG00000258539, PCDHA11, BTBD8, ENSG00000258461,
ENSG00000249141, PTTG1IP, PARD3, MTSS2, RYR3, ENSG00000289758, GNA13, ENSG00000263809, EIF2S3, WDR11, DBT, NHLRC2, COX15, CDC42SE2, ARMCX5-GPRASP2, ENSG00000167774, TULP4, LMLN, ITM2A, HINFP, STAM2, PDE1C, LIG4, DUSP19, TAF13,
IK, KANK1, PHLDB2, PPFIA1, MCHR2, TMUB2, CDK5RAP2, STARD7, GALNT1, TSPAN14, CAMK2D, LTBR, HYAL2, GABRQ, ARRDC4, USP48, RTKN, TARBP1, ACVR2A, ENSG00000258064, SLC38A10, ARL4D, FOCAD, ANGPTL4, PCDH18,
AIG1, SCRN1, PDE3A, CNDP2

Targets supported by HITS-CLIP, Luciferase Reporter Assay, PAR-CLIP (5):
BAMBI, CDKN1A, CRIM1, MAPK9, VEGFA

Targets supported by HITS-CLIP, Luciferase Reporter Assay, PAR-CLIP, Western Blot (2):
- BRCA1 (BRCA1 DNA repair associated)
- PTEN (phosphatase and tensin homolog)

Targets supported by HITS-CLIP, PAR-CLIP (1932):
USP37, QSER1, OTUD7B, NIN, PXK, SACK1D, PLEKHM1, UBE4A, PRKAB2, DTWD1, FAM120A, FAM168B, CHD2, NFIB, EPG5, SUPT16H, FAT1, ARFGEF1, MED6, WDR75, UXS1, SMU1, PNISR, MED17, MICA,
ATXN3, METTL4, PSMD14, PCNX4, RCOR1, YWHAH, PANK3, G3BP1, SLC24A2, SMNDC1, EGFR, LMTK2, GUCD1, PABPC4, PSIP1, GCNT4, TOPBP1, NEFH, AIMP2, AGFG2, PGM2L1, ZNF281, CASK, TLR10, ORMDL3,
UBE2G1, ERAP1, AFG3L2, ZFP36, CIP2A, STK38L, REL, TMEM127, TAPT1, TBC1D20, MSMO1, RNF31, RNF24, FARP1, PRDX3, KMT5B, SLC60A1, PPP1CB, TSKU, HNRNPL, SH3GLB1, UQCRB, CSRNP3, HMBOX1, CRCP,
SESN1, MPZL2, PIGU, AGPAT3, LIN7B, SH3PXD2A, SKP1, STAT5B, HSPA9, TNFRSF10B, ACTR3, KLHL8, HNRNPA2B1, ARID5B, POLR2B, PSMG2, SUZ12, SNX5, NCKAP1, RAB21, ITGAV, KPNA3, ZNF654, CPD, RC3H2,
TOMM6, LRBA, POLR1B, DENND4C, NAA16, ITPRIP, DPP9, DDI2, BOD1L1, CNOT2, C18orf54, PAK2, TRAK2, RO60, PEG10, MFSD8, JAK1, NCOA7, SCFD1, MBD4, SPTSSA, NFIC, H2BC14, PAPOLA, ZNF264,
CLASP2, XRCC5, ENTPD1, UBR4, PHAF1, TM9SF2, BCAP29, ADGRL2, PPP1R2, CNOT7, USP31, BROX, NRM, ZNF337, UBQLN1, CCDC6, ZBED6, UGGT1, BDH1, PVR, CRLF3, SCARB2, RBL1, RPS24, BMPR2,
CRIPT, CERT1, CSNK1G3, SAR1A, IARS2, POLQ, SEC61A1, WDR47, EEF2K, NABP1, ADGRE5, USP10, REV1, CNOT6, GOLPH3, ETV3, NFE2L1, POLR3A, KIF5B, ATP2A2, TMEM106B, CEP57, JARID2, SLC1A2, TMED4,
TOMM20, EPM2AIP1, NAP1L4, SEH1L, LONP2, TMED7, XRN2, DNAJC16, NFE2L2, REPIN1, GRPEL2, TMOD3, ARCN1, LATS2, ANKRD12, PRIMPOL, LARS1, HABP4, BRD4, NEXMIF, ABL1, ARHGAP18, PALM2AKAP2, SIAH1, GLS,
ANKRD11, SLTM, MANEA, GLRX2, MARS1, PRICKLE2, PPIP5K2, METTL3, FBXO11, NSL1, SLC43A3, RABEP1, ATP11A, NIT1, RAB31, NDUFS4, UBE3A, KMT2C, CMTR2, TMEM267, KDM6B, LRRC58, YTHDC1, MIMS1, DHX15,
NOL4L, UBR3, PCNP, EGLN1, MYL12A, TBL1XR1, MYCN, FEM1C, TEAD3, ABI1, RAC1, SCO1, UEVLD, ANP32B, PPP6C, ERO1B, RASA2, SKI, KDM6A, MEX3C, MYO6, TBX3, SCAMP5, RGMB, SLC25A3,
PRXL2C, TMEM170A, IBTK, MAST2, ERLIN2, PON2, LIMK1, RSRP1, DDX47, GMFB, CDCA2, CHD5, DMRTA2, PLOD1, ARL6IP1, CELSR3, ATG4B, SLC16A6, ZFX, PLAG1, GBF1, USP34, SMOC1, CDK8, ERC1,
PPIL2, NCAPG2, USP9X, MYO1C, SLC7A5, SH3RF1, MANBA, MAPK6, MKNK2, CSDE1, BTBD10, ARID2, PTPN3, IFRD1, PPP3R1, TRMT10A, DCP1A, PBX3, TUT4, CANX, MSL1, C5orf22, ZKSCAN1, CCDC85C, SYNM,
CYB561D1, APOL6, OTUD1, NAPB, ZCCHC14, CCNB1, TAF1, PKN2, NRBF2, VMA12, BBX, ANKRD40, MICU3, CCN2, SOAT1, AMD1, CSF1, PPP6R3, PIGA, LNPEP, CIPC, LZIC, SOCS7, HECTD2, GPR107,
SLC38A1, ASCC3, DOCK10, VLDLR, ARL8A, TNRC6B, KTN1, ZFHX3, DCK, RAB12, DDIT3, MEGF9, ZFP36L1, ATR, RAP2C, F2R, PYGB, SERPINH1, TAOK3, NLGN2, BSDC1, TACC1, CHN1, ORC6, PCMTD1,
GPRC5A, RSRC2, SEPTIN6, APP, KLHL7, GBP2, PNMA1, CEP350, SUPV3L1, TNKS, IGF2BP1, NBAS, SON, CTDNEP1, UFL1, SENP6, MRPL10, KLHL20, NDUFB5, HSPA8, TOX4, CEPT1, ZBTB41, SIN3A, HSP90AB1,
ERLIN1, WDR26, CDK17, MLEC, SDHA, TRPM7, TFRC, TFAP4, BTBD1, PKD1, LMO3, GOLGA8A, WDHD1, MRTFB, SNRPD3, BAG2, MINK1, USP11, SMAD2, TMEM131, PIAS2, TMED8, BLTP1, BNIP2, ZFP91,
ZFYVE9, SLC39A6, RABGGTB, ECHS1, LBR, EPDR1, PGK1, KLHL11, MYT1L, KMT2A, ZNF367, TAOK1, KCTD20, TMEM14A, APLP2, ATM, PPM1G, DHX36, EEIG1, FEM1B, HMGCS1, STRN3, VCPKMT, TGFB2, LMO4
